Gene list: Monocyte 15 Paul Et Al. 2015
Species: Homo sapiens
Database: Enrichr library MAGNET 2023
Set type: genes differentially expressed in disease samples or models against controls
Resource: https://magnet-winterlab.herokuapp.com/

Genes (38):
AIM2, APRT, ASPNAT, ASS1, ATP1B3, BOLA2, C1GALT1C1, CCT6A, CNPY3, COX5A, COX8A, CSF1R, DHRS7, DPP9, GORASP2, GRIA3, GUSB, HAAO, ICAM2, KCTD17, LDHB, LTA4H, MATN2, MGST1, MPND,
MTDH, NCF4, NME2, PHGDH, PSMA7, RPN2, RRP1B, SIVA1, SLC4A8, SLPI, SMYD5, TBKBP1, UQCRQ
